# response to starvation

Organism: Danio rerio
Source: FishEnrichr library Phenotype GeneRIF Predicted zscore
Set type: genes predicted for the term from their co-expression with genes already linked to it

Genes (68):
- mustn1b (musculoskeletal, embryonic nuclear protein 1b)
- rapsn (receptor-associated protein of the synapse, 43kD)
- mybpc2b (myosin binding protein Cb)
- trim63a (tripartite motif containing 63a)
- eno2 (enolase 2)
- wnk1b (WNK lysine deficient protein kinase 1b)
- chrnd (cholinergic receptor nicotinic delta subunit)
- ntn5 (netrin 5)
- rbp4 (retinol binding protein 4, plasma)
- glra1 (glycine receptor, alpha 1)
- zp3 (zona pellucida glycoprotein 3)
- actn3a (actinin alpha 3a)
- smyd1a (SET and MYND domain containing 1a)
- pdlim7 (PDZ and LIM domain 7)
- nkx2-5 (NK2 homeobox 5)
- zdhhc16a (zDHHC palmitoyltransferase 16a)
- mybpc1 (myosin binding protein C1)
- lrrc39 (leucine rich repeat containing 39)
- mul2 (mitochondrial E3 ubiquitin protein ligase 2)
- sgca (sarcoglycan, alpha)
- csrp1a (cysteine and glycine rich protein 1a)
- popdc2 (popeye domain cAMP effector 2)
- rtn4b (reticulon 4b)
- smyd1b (SET and MYND domain containing 1b)
- myod1 (myogenic differentiation 1)
- hspb7 (heat shock protein family B (small) member 7)
- tmod4 (tropomodulin 4 (muscle))
- msrb3 (methionine sulfoxide reductase B3)
- robo2 (roundabout, axon guidance receptor, homolog 2 (Drosophila))
- cav1 (caveolin 1)
- mylk3 (myosin light chain kinase 3)
- myo18aa (myosin XVIIIAa)
- macf1a (microtubule actin crosslinking factor 1a)
- erbb3a (erb-b2 receptor tyrosine kinase 3a)
- gamt (guanidinoacetate N-methyltransferase)
- atp1a2a (ATPase Na+/K+ transporting subunit alpha 2a)
- stac3 (SH3 and cysteine rich domain 3)
- bhlhe22 (basic helix-loop-helix family, member e22)
- park7 (parkinson protein 7)
- myhz2 (myosin, heavy polypeptide 2, fast muscle specific)
- pvalb7 (parvalbumin 7)
- abrab (actin binding Rho activating protein b)
- vdac2 (voltage-dependent anion channel 2)
- ryr1a (ryanodine receptor 1a (skeletal))
- mef2ca (myocyte enhancer factor 2ca)
- dyrk1b (dual specificity tyrosine phosphorylation regulated kinase 1B)
- itgb1a (integrin subunit beta 1a)
- dtnba (dystrobrevin, beta a)
- zbtb4 (zinc finger and BTB domain containing 4)
- slc6a5 (solute carrier family 6 member 5)
- rtn4a (reticulon 4a)
- tnnt2a (troponin T type 2a (cardiac))
- styxl2 (serine/threonine/tyrosine interacting like 2)
- rnf207b (ring finger protein 207b)
- pgk1 (phosphoglycerate kinase 1)
- draxina (dorsal inhibitory axon guidance protein a)
- sptan1 (spectrin alpha, non-erythrocytic 1)
- cmlc1 (cardiac myosin light chain-1)
- tbx15 (T-box transcription factor 15)
- mylpfa (myosin light chain, phosphorylatable, fast skeletal muscle a)
- ndrg4 (NDRG family member 4)
- ppp2r3a (protein phosphatase 2, regulatory subunit B'', alpha)
- nppa (natriuretic peptide A)
- gpib (glucose-6-phosphate isomerase b)
- dlst (dihydrolipoamide S-succinyltransferase)
- tnni2a.4 (troponin I type 2a (skeletal, fast), tandem duplicate 4)
- hspb11 (heat shock protein, alpha-crystallin-related, b11)
- cav3 (caveolin 3)
